Lactosylceramide (d18:1/24:0)
Homo sapiens, Harmonizome dataset HMDB Metabolites of Enzymes

Link: http://www.hmdb.ca/metabolites/HMDB11595
Set type: metabolite
Association: protein-metabolite associations by manual literature curation
Measurement: association by literature curation

Genes (64):
- A4GALT (alpha 1,4-galactosyltransferase (P1PK blood group))
- ABCA7 (ATP binding cassette subfamily A member 7)
- ACER1 (alkaline ceramidase 1)
- ACER2 (alkaline ceramidase 2)
- ASAH1 (N-acylsphingosine amidohydrolase 1)
- ASAH2 (N-acylsphingosine amidohydrolase 2)
- ASAH2B (N-acylsphingosine amidohydrolase 2B)
- B3GALT5 (beta-1,3-galactosyltransferase 5)
- B3GNT5 (UDP-GlcNAc:betaGal beta-1,3-N-acetylglucosaminyltransferase 5)
- B4GALNT1 (beta-1,4-N-acetyl-galactosaminyltransferase 1)
- B4GALT6 (beta-1,4-galactosyltransferase 6)
- CD1A (CD1a molecule)
- CD1B (CD1b molecule)
- CD1C (CD1c molecule)
- CD1D (CD1d molecule)
- CD1E (CD1e molecule)
- CERS1 (ceramide synthase 1)
- CERS5 (ceramide synthase 5)
- CERT1 (ceramide transporter 1)
- CPTP (ceramide-1-phosphate transfer protein)
- ENPP7 (ectonucleotide pyrophosphatase/phosphodiesterase 7)
- GALC (galactosylceramidase)
- GBA1 (glucosylceramidase beta 1)
- GBA2 (glucosylceramidase beta 2)
- GBGT1 (globoside alpha-1,3-N-acetylgalactosaminyltransferase 1 (FORS blood group))
- GLTP (glycolipid transfer protein)
- GLTPD2 (glycolipid transfer protein domain containing 2)
- GM2A (ganglioside GM2 activator)
- GPAA1 (glycosylphosphatidylinositol anchor attachment 1)
- HEXA (hexosaminidase subunit alpha)
- HEXB (hexosaminidase subunit beta)
- KLRB1 (killer cell lectin like receptor B1)
- LBP (lipopolysaccharide binding protein)
- NEU1 (neuraminidase 1)
- NPC2 (NPC intracellular cholesterol transporter 2)
- PIGA (phosphatidylinositol glycan anchor biosynthesis class A)
- PIGB (phosphatidylinositol glycan anchor biosynthesis class B)
- PIGC (phosphatidylinositol glycan anchor biosynthesis class C)
- PIGF (phosphatidylinositol glycan anchor biosynthesis class F)
- PIGG (phosphatidylinositol glycan anchor biosynthesis class G (EMM blood group))
- PIGH (phosphatidylinositol glycan anchor biosynthesis class H)
- PIGK (phosphatidylinositol glycan anchor biosynthesis class K)
- PIGL (phosphatidylinositol glycan anchor biosynthesis class L)
- PIGM (phosphatidylinositol glycan anchor biosynthesis class M)
- PIGN (phosphatidylinositol glycan anchor biosynthesis class N)
- PIGO (phosphatidylinositol glycan anchor biosynthesis class O)
- PIGP (phosphatidylinositol glycan anchor biosynthesis class P)
- PIGQ (phosphatidylinositol glycan anchor biosynthesis class Q)
- PIGS (phosphatidylinositol glycan anchor biosynthesis class S)
- PIGT (phosphatidylinositol glycan anchor biosynthesis class T)
- PIGU (phosphatidylinositol glycan anchor biosynthesis class U)
- PIGV (phosphatidylinositol glycan anchor biosynthesis class V)
- PIGW (phosphatidylinositol glycan anchor biosynthesis class W)
- PIGX (phosphatidylinositol glycan anchor biosynthesis class X)
- PIGY (phosphatidylinositol glycan anchor biosynthesis class Y)
- PIGZ (phosphatidylinositol glycan anchor biosynthesis class Z (Gwada blood group))
- PLEKHA8 (pleckstrin homology domain containing A8)
- PLEKHA8P1 (pleckstrin homology domain containing A8 pseudogene 1)
- SMPD1 (sphingomyelin phosphodiesterase 1)
- SMPD2 (sphingomyelin phosphodiesterase 2)
- SMPD3 (sphingomyelin phosphodiesterase 3)
- SMPD4 (sphingomyelin phosphodiesterase 4)
- ST3GAL5 (ST3 beta-galactoside alpha-2,3-sialyltransferase 5)
- UGCG (UDP-glucose ceramide glucosyltransferase)
